Organism: Homo sapiens
Source: ChEA3 tissue library, all tissues
Content: genes co-expressed with the factor in samples of this tissue

Co-expressed genes (300):
FZD3, CDH2, ZFHX4, SDK2, SKIDA1, UBE2E3, IL17RD, ZIC1, GLI3, NELL2, DCC, CNTNAP2, SLIT2, NREP, GREB1L, FEZF1, MAP2, ZNF423, VANGL2, DPYSL5, WSB1, FIGN, DDAH2, RFX3, SRGAP3,
ZIC2, TUBA1A, MAP6, H3-3A, CACHD1, GUCY1B1, ZNF738, TUBB2B, TMSB15A, ZNF608, SP8, TENM4, RCN2, NYNRIN, PNISR, DCHS1, FAM13C, COL4A5, HNRNPA1, CPXM1, MFAP2, STOX2, MEST, COL4A6, PRTG,
MAGED2, SYT11, CSRP2, MYEF2, BOC, CBX5, TENM3, PLCH1, KIF1B, MAGED4B, MEIS3, SOX21, TUBB3, TLE4, WASF3, ADGRL3, ZIC4, EFS, FAM219B, MAGED1, PTPRS, CACNG7, CDON, PTPRG, TTC3,
MDK, BEX3, WDR48, CCNI, EPHA4, PTPRD, MSANTD3-TMEFF1, ZNF618, ST8SIA2, ST6GALNAC5, FSTL5, MEGF10, FAM229B, KCNT2, ZIC3, CNN3, SRP14, ARMCX1, NR2F1, MID1, MYH10, DPYSL4, TIA1, DLK1, ANGPT1,
SALL2, TCEAL9, ING4, AMPH, RUFY3, ABI2, CTNNA2, NFATC4, DACH1, JAM3, KLHDC8B, KLC1, NLGN2, ATL1, MAPK10, CHD7, TPBG, TMSB4XP4, COL2A1, ZNF532, ZIC5, AGPAT4, ZNF462, ADGRL2, PLEKHG1,
FNBP1L, APLP1, WNK3, IGLON5, DYNC1I2, MEX3A, EIF3L, ZSCAN18, TMEM47, KIF3A, DMRTA1, MAP1B, RAB11FIP2, RBFOX2, NOVA1, MARCKSL1, PHIP, MACROH2A2, MPDZ, ENO2, RSPO3, ITSN1, TRO, TSPAN11, NIPSNAP1,
ISLR2, MSI2, RSPO2, PTBP2, PCDHB2, EFNA5, PCDHGB6, SPRY1, SLC17A6, MORN4, PNMA8A, LGI1, GTF2IP1, ZNF714, RNF175, PCBP4, CRMP1, NDN, OTX2, LUC7L, SANBR, TMEM98, TCF12, SSBP3, TAGLN3,
CLEC18B, CNTFR, SORCS2, MSRB3, LRP2, FZD2, EPHA7, SRP9, TET1, PCDHGB4, PRDM16, RNF146, C14orf132, TCEAL7, SORCS1, ENAH, AS3MT, ARHGEF9, BEX4, ZFTA, MAGED4, TUT4, MTATP8P2, KLHDC8A, ZNF43,
TMSB15B, SOX2, KIDINS220, MTF2, ARMCX3, HNRNPDL, IFT81, FAM171A1, SCUBE1, DNAAF9, TUBB, DNER, FEZ1, FAT4, CCDC90B, POLI, OAZ2, GRIK5, PFN2, CHD9, RSPO1, NCAM1, BDH2, CPT1C, PRDX2,
SOX1, HERC2P9, CD34, LRRN1, RPL15, SMARCE1, CSRNP3, DPYSL3, TSPAN6, NKAIN3, HDAC2, TCAF1, FBN3, TSPAN18, TPGS2, ARMH4, CRB2, RGMA, WDR54, PRRT2, IGDCC4, KDM5B, STMN4, RP11-231E6.3, HFM1,
TMEM132C, STMN1, BAALC, CLASP2, TP53BP1, FBXL7, TNKS, ZNF627, ISYNA1, NEO1, PKIA, KIAA0408, CEP170, PLPPR3, PGAP1, WDR19, DCLK1, RAC1P4, TRIM24, IGF2BP2, LEMD1, MAP4K5, IFTAP, SLC16A2, SSBP2,
NDRG4, DARS1, DNAJC18, FAT3, GSTA4, RCOR2, CREB1, IGFBPL1, APBB2, PCCA, WSCD1, OLFM3, SCHIP1, ATXN10, BBS1, PCDHB15, PSD3, IFT52, WLS, INPP5F, PYGO1, DIPK2A, KRABD2, AC124914.3, BMPR1A

Transcription factor: ZNF521 (zinc finger protein 521)
